# WP1770 One carbon metabolism and related pathways

Organism: Mus musculus
Source: miEAA, miRWalk Pathways mature

microRNAs (18):
mmu-let-7b-5p mmu-miR-122-5p mmu-miR-124-3p mmu-miR-149-5p mmu-miR-15a-5p mmu-miR-17-5p mmu-miR-19b-3p mmu-miR-26a-5p mmu-miR-29a-3p mmu-miR-29b-3p mmu-miR-301b-3p mmu-miR-30e-5p mmu-miR-340-5p mmu-miR-34b-5p mmu-miR-362-5p mmu-miR-541-5p mmu-miR-7b-5p mmu-miR-9-5p
